GO term: MKS complex
Species: Macaca mulatta
Database: Gene Ontology annotations
Description: A protein complex that is located at the ciliary transition zone and consists of several proteins some of which are membrane bound. Acts as an organiser of transition zone inner structure, specifically the Y-shaped links, in conjunction with the NPHP complex. The MKS complex also acts as part of the selective barrier that prevents diffusion of proteins between the ciliary cytoplasm and cellular cytoplasm as well as between the ciliary membrane and plasma membrane.
Identifier: GO:0036038
Synonyms: MKS module
Parent terms: is a protein-containing complex; part of ciliary transition zone
Aspect: cellular component
Evidence codes: IBA biological aspect of ancestor; IEA electronic annotation

Genes annotated directly (1):
- B9D1 (B9 domain containing 1): part of, IBA

Genes annotated directly: part of, IEA (5):
CC2D2A KCTD10 TMEM17 TMEM216 TMEM67

Genes annotated directly: part of, IBA; IEA (5):
- B9D2 (B9 domain containing 2)
- MKS1 (MKS transition zone complex subunit 1)
- TCTN1 (tectonic family member 1)
- TCTN2 (tectonic family member 2)
- TMEM107 (transmembrane protein 107)
